leukostasis
Homo sapiens, Harmonizome dataset DISEASES Text-mining Gene-Disease Association Evidence Scores

Set type: disease
Association: gene-disease associations from automated text-mining of biomedical literature
Measurement: association by text-mining

Genes (48):
- ICAM1 (intercellular adhesion molecule 1)
- C5AR1 (complement C5a receptor 1)
- VCAM1 (vascular cell adhesion molecule 1)
- ITGAM (integrin subunit alpha M)
- NINJ1 (ninjurin 1)
- KLKB1 (kallikrein B1)
- VEGFA (vascular endothelial growth factor A)
- IL1B (interleukin 1 beta)
- LRP6 (LDL receptor related protein 6)
- TNF (tumor necrosis factor)
- MPO (myeloperoxidase)
- ALB (albumin)
- EGR1 (early growth response 1)
- PPARG (peroxisome proliferator activated receptor gamma)
- GLRX (glutaredoxin)
- ARG2 (arginase 2)
- SELP (selectin P)
- CXCL8 (C-X-C motif chemokine ligand 8)
- KNG1 (kininogen 1)
- CCL2 (C-C motif chemokine ligand 2)
- DECR1 (2,4-dienoyl-CoA reductase 1)
- PCLAF (PCNA clamp associated factor)
- VLDLR (very low density lipoprotein receptor)
- SOD2 (superoxide dismutase 2)
- CXCL1 (C-X-C motif chemokine ligand 1)
- OCLN (occludin)
- TJP1 (tight junction protein 1)
- TNFRSF12A (TNF receptor superfamily member 12A)
- PLIN1 (perilipin 1)
- ITGA4 (integrin subunit alpha 4)
- ITGAL (integrin subunit alpha L)
- SELE (selectin E)
- LDHC (lactate dehydrogenase C)
- AGER (advanced glycosylation end-product specific receptor)
- AGL (amylo-alpha-1,6-glucosidase and 4-alpha-glucanotransferase)
- VEGFB (vascular endothelial growth factor B)
- F3 (coagulation factor III, tissue factor)
- CARD17P (caspase recruitment domain family member 17, pseudogene)
- ITGB1 (integrin subunit beta 1)
- ACO2 (aconitase 2)
- SELPLG (selectin P ligand)
- SERPINA4 (serpin family A member 4)
- FLCN (folliculin)
- AOC3 (amine oxidase copper containing 3)
- NOS3 (nitric oxide synthase 3)
- MMP10 (matrix metallopeptidase 10)
- PPARA (peroxisome proliferator activated receptor alpha)
- KLF10 (KLF transcription factor 10)
